# TG(22:5(4Z,7Z,10Z,13Z,16Z)/22:6(4Z,7Z,10Z,13Z,16Z,19Z)/o-18:0)

Organism: Homo sapiens
Source: Harmonizome dataset HMDB Metabolites of Enzymes
Set type: metabolite
Association: protein-metabolite associations by manual literature curation
Measurement: association by literature curation

Genes (34):
CEL APOB MOGAT2 LIPF LPL CD36 APOC3 PNPLA4 MOGAT3 PLB1 LIPG CPT1B MGLL APOE PNPLA3 CPT2 DGAT2 LIPE PNLIPRP2 MOGAT1 PNLIPRP1 CES1 P4HB PNLIP CPT1A
APOA1 CETP LIPA APOA4 APOA5 LIPC SLC27A1 MTTP DGAT1

Link: http://www.hmdb.ca/metabolites/HMDB55140
